Apoptosis suppressors, FerrDb: gene and evidence
Organism: Homo sapiens

NMNAT1: GOBP: negative regulation of apoptotic process [NMNAT1 inhibits Apoptosis; go]
RNF144B: GOBP: negative regulation of apoptotic process [RNF144B inhibits Apoptosis; go]
BCL2L12: GOBP: negative regulation of apoptotic process [BCL2L12 inhibits Apoptosis; go]
TEK: GOBP: negative regulation of apoptotic process [TEK inhibits Apoptosis; go]
HNF1B: GOBP: negative regulation of apoptotic process [HNF1B inhibits Apoptosis; go]
VHL: GOBP: negative regulation of apoptotic process [VHL inhibits Apoptosis; go]
FZD1: GOBP: negative regulation of apoptotic process [FZD1 inhibits Apoptosis; go]
BNIP2: GOBP: negative regulation of apoptotic process [BNIP2 inhibits Apoptosis; go]
BNIP1: GOBP: negative regulation of apoptotic process [BNIP1 inhibits Apoptosis; go]
AKR1B1: GOBP: negative regulation of apoptotic process [AKR1B1 inhibits Apoptosis; go]
TRAF2: GOBP: negative regulation of apoptotic process [TRAF2 inhibits Apoptosis; go]
TRAP1: GOBP: negative regulation of apoptotic process [TRAP1 inhibits Apoptosis; go]
ASCL1: GOBP: negative regulation of apoptotic process [ASCL1 inhibits Apoptosis; go]
VDAC2: GOBP: negative regulation of apoptotic process [VDAC2 inhibits Apoptosis; go]
PRDX3: GOBP: negative regulation of apoptotic process [PRDX3 inhibits Apoptosis; go]
PRDX5: GOBP: negative regulation of apoptotic process [PRDX5 inhibits Apoptosis; go]
NGF: GOBP: negative regulation of apoptotic process [NGF inhibits Apoptosis; go]
EYA1: GOBP: negative regulation of apoptotic process [EYA1 inhibits Apoptosis; go]
CD27: GOBP: negative regulation of apoptotic process [CD27 inhibits Apoptosis; go]
RFFL: GOBP: negative regulation of apoptotic process [RFFL inhibits Apoptosis; go]
KRAS: GOBP: negative regulation of apoptotic process [KRAS inhibits Apoptosis; go]
HRAS: GOBP: negative regulation of apoptotic process [HRAS inhibits Apoptosis; go]
MYC: GOBP: negative regulation of apoptotic process [MYC inhibits Apoptosis; go]
PRKCD: GOBP: negative regulation of apoptotic process [PRKCD inhibits Apoptosis; go]
BCL2L2: GOBP: negative regulation of apoptotic process [BCL2L2 inhibits Apoptosis; go]
